Organism: Homo sapiens
Source: DSigDB
Evidence: ChEMBL activity

Targets (5):
- CYP1A2 (cytochrome P450 family 1 subfamily A member 2)
- CYP2D6 (cytochrome P450 family 2 subfamily D member 6 (gene/pseudogene))
- CYP3A4 (cytochrome P450 family 3 subfamily A member 4)
- CYP2C9 (cytochrome P450 family 2 subfamily C member 9)
- CBX1 (chromobox 1): Potency 6.7 nM

Compound: pyridostigmine
